Organism: Danio rerio
Source: Gene Ontology annotations
Aspect: biological process
Evidence codes: IBA biological aspect of ancestor; IEA electronic annotation

Genes annotated directly (3):
- slc16a10 (solute carrier family 16 member 10): involved in, IEA
- si:dkey-202g17.3 (si:dkey-202g17.3): involved in, IBA
- slc3a2a (solute carrier family 3 member 2a): involved in, IBA

GO term: phenylalanine transport
The directed movement of phenylalanine, 2-amino-3-phenylpropanoic acid, into, out of or within a cell, or between cells, by means of some agent such as a transporter or pore.
Identifier: GO:0015823
Parent terms: is a carboxylic acid transport; is a nitrogen compound transport
